histone H4K16 deacetylase activity, hydrolytic mechanism
Drosophila melanogaster, Gene Ontology annotations

Catalysis of the reaction: histone H4 N6-acetyl-L-lysine (position 16) + H2O = histone H4 L-lysine (position 16) + acetate. This reaction represents the removal of an acetyl group from lysine at position 16 of the histone H4 protein.

Identifier: GO:0034739
Synonyms: histone deacetylase activity (H4-K16 specific); histone H4-K16 deacetylase activity
Parent terms: is a histone H4K deacetylase activity; is a histone deacetylase activity, hydrolytic mechanism
Aspect: molecular function
Evidence codes: IDA direct assay

Genes annotated directly (3):
- HDAC1 (Histone deacetylase 1): enables, IDA PMID:11281647
- HDAC6 (Histone deacetylase 6): enables, IDA PMID:11281647
- HDAC3 (Histone deacetylase 3): enables, IDA PMID:11281647
